Organism: Homo sapiens
Source: miEAA, miRBase Seed family mature

microRNAs (1):
- hsa-miR-188-3p

microRNA set: UCCCACA
